Organism: Rattus norvegicus
Source: miEAA, GO Annotations indirect mature

microRNAs (1):
- rno-miR-98-5p

microRNA set: mitochondrial envelope (GO:0005740)
